RNA polymerase binding
Danio rerio, Gene Ontology annotations

Binding to an RNA polymerase molecule or complex.

Identifier: GO:0070063
Parent terms: is a enzyme binding
Child terms with annotated genes: RNA polymerase core enzyme binding (20)
Aspect: molecular function
Evidence codes: IBA biological aspect of ancestor; IEA electronic annotation

Genes annotated directly (3):
- tcerg1a (transcription elongation regulator 1a (CA150)): enables, IEA; IBA
- tcerg1l (transcription elongation regulator 1 like): enables, IEA; IBA
- tcerg1b (transcription elongation regulator 1b (CA150)): enables, IEA; IBA

Further genes annotated to more specific terms (20):
spty2d1 waca leo1 paf1 scaf4b uvssa maf1a supt4h1 rtraf scaf1 smyd2b cdc73 rpap2 rprd1b scaf4a pcif1 smyd2a znf326 rprd2b slc30a8
